# very long-chain fatty acid metabolic process (GO:0000038)

Organism: Caenorhabditis elegans
Source: WormEnrichr library GO Biological Process AutoRIF Predicted zscore
Set type: genes predicted for the term from their co-expression with genes already linked to it

Genes (200):
sptl-2, nrfl-1, tyr-4, F07A11.4, asp-3, nspg-10, ifb-2, ZK1321.4, pmp-4, gst-27, zipt-2.1, atn-1, R10H10.3, maph-1.1, zmp-4, cest-4, cpz-2, F56D5.6, abt-4, clh-1, papl-1, pho-1, T10B5.7, bgal-2, gldc-1,
haf-9, dec-7, dhs-3, nhx-2, eppl-1, T21C9.6, F21D5.3, tdo-2, pcp-1, Y16B4A.2, nep-22, acl-7, C38H2.2, R09F10.1, nhx-8, dsc-4, adt-2, haf-4, T16G12.1, F35C8.5, hpo-34, ads-1, vha-11, lbp-6, F09B12.3,
tmem-135, csq-1, scav-1, aagr-2, pcp-3, AC3.5, F49E2.2, irg-7, dhcr-24, gcst-1, bcat-1, mua-6, fshr-1, cpna-1, trak-1, ptr-24, K04A8.1, acs-14, spig-11, mct-3, klf-1, pept-1, sptl-1, F38B6.4, C18B2.5,
pcp-2, C14H10.3, inx-16, T08B1.1, nkb-3, ugt-17, itr-1, C05D12.3, lys-8, got-1.2, clec-56, asp-2, Y49E10.18, K12H4.7, T02C5.1, R07E3.1, K09E2.3, cah-3, rskn-2, F56F10.1, ZK1320.3, fat-6, pgp-3, tre-4, hrg-11.3,
hpd-1, pbo-4, spl-1, gas-1, vha-20, atic-1, nspg-13, C23H3.2, gba-1, Y43C5A.2, asp-5, hum-8, vha-6, lec-5, srdh-1, pacs-1, Y7A5A.1, gtl-1, Y54F10AM.8, bas-1, hmit-1.3, idhg-2, kola-5, hrg-11.4, gcp-2.1,
cgr-1, glt-1, Y32F6A.4, tba-4, enpp-1, dhs-28, ent-7, bar-1, math-26, elo-2, ttr-18, cept-1, act-5, strt-10, fdr-1, R09H10.5, ctsa-3.1, C31H5.6, Y32F6B.1, ges-1, del-6, pmt-1, acox-1.4, acds-10, ifb-1,
smd-1, mct-4, F55H12.3, nspg-6, ipla-7, sma-10, dct-6, pfas-1, cnnm-2, fard-1, kola-2, acs-5, ptr-13, C05D2.8, nep-17, ptr-14, B0303.11, T28F3.8, gta-1, F46H5.7, pmt-2, exc-15, ctsa-2, itx-1, ipgm-1,
C26B9.5, spin-1, pqn-22, tre-3, vha-16, mans-2, kcc-2, ampd-1, tyr-6, far-8, abhd-3.2, nspg-7.1, aagr-1, clec-160, apy-1, nhr-27, catp-7, ttr-46, pes-7, smp-2, pxmp-4, xdh-1, Y102A11A.3, ptr-21, C49A9.2
